# spermatogenic failure 39

Organism: Drosophila melanogaster
Source: Alliance of Genome Resources disease annotations
Evidence codes: IEA electronic annotation

A spermatogenic failure characterized by multiple morphologic anomalies of the sperm flagellum, lack of the outer dynein arms in the flagella, and asthenozoospermia that has material basis in homozygous or compound heterozygous mutation in the DNAH17 gene on chromosome 17q25.3.

Associated genes (1):
- Dhc93AB (Dynein heavy chain at 93AB): implicated via orthology, IEA based on DNAH17 (Hsa), Dnah17 (Mmu)

Identifier: DOID:0111926
Synonyms: DNAH17-RELATED CONDITION; SPGF39
Parent terms: is a autosomal recessive disease; is a spermatogenic failure
